myotube
Homo sapiens, Harmonizome dataset TISSUES Text-mining Tissue Protein Expression Evidence Scores

A developmental stage of a muscle fiber composed of a syncytium formed by fusion of myoblasts. (BRENDA Tissue and Enzyme Source Ontology, BTO_0001760)

Set type: tissue
Association: protein-tissue associations from automated text-mining of biomedical literature
Measurement: association by text-mining

Genes (668):
MYOG, MYOD1, MUSK, MYF5, FBXO32, DMD, RYR1, CACNA1S, INS, QDPR, MSTN, AKT1, MYF6, IRS1, RAPSN, PAX7, ATIC, MYH6, MYEF2, CAV3, IGF1, DCD, DAG1, MTOR, ACHE,
DYSF, INSR, SLC2A1, DUX4L6, UTRN, DUX4L9, TTN, CAPN2, FOXO3, MYOM2, CASQ1, PPARG, RYR3, TPM1, DUX4L8, CKM, MEF2A, RPS6KB1, FOXO1, OBSCN, PPARGC1A, TNNT2, CASQ2, MEF2C, STAC3,
TAF3, SRF, DOK7, BAG2, CHRNA4, ACTC1, PAX3, PTPN1, MEF2D, FRG2, TRDN, TRIM63, MYRF, TPM2, UCP3, VCL, YIPF1, MYH4, LAMA2, DNAH8, NEB, MYOF, STK11, SGCA, USP19,
GLB1, CAPN3, FN1, AKIRIN1, EIF4EBP1, MYL1, SRC, JUN, MYBPC1, IRS2, LRP4, MTM1, MCAT, ACACB, NCAM1, CD36, MYH1, RING1, MYH2, ADAM12, ITGA7, SIRT1, FNDC5, MYH3, STIM1,
ENO3, CHRNE, BAG1, TFAM, AKT2, SLC27A1, CS, NFATC2, DES, PDZRN3, ACTG1, SGCD, PPARD, TBC1D4, CAST, PPARA, SCARB2, MAPK14, INPPL1, TGFB1, FRG2B, DNM2, FOXK1, NEK5, JPH1,
SGCG, CHKB, CDH2, TRIM72, FGF2, CCND1, UBE2H, SLC2A4, SKI, SMTNL2, TNF, JPH2, CTRL, TRPC1, NRG1, PRKN, MYH8, SOCS3, MYMK, ACTB, SCARB1, DEXI, RPS6, PYGM, RBM24,
CCND3, FRG1, ATP2A1, TBC1D1, JSRP1, PPP1R3A, CASP3, PYGB, CCDC140, PYGL, HK2, COX4I1, BMP2, DMPK, GJA1, CD44, CDON, ITGB1, ACTN2, IL6, TRIM54, CHRNA1, FGF6, SLMAP, CORO6,
CAVIN4, NFKBIA, UCP2, MYL2, FER1L5, YARS2, NFAT5, FST, ADIPOR1, DCN, MAP1LC3B, RYR2, VAMP5, RPTOR, CNTF, FLNC, EHD2, CTSB, TRIM43, STAT3, COLQ, IGF2, NRG2, ANK1, GADL1,
PLPP7, EGR3, SAT2, CDKN1A, SEMA4C, NFATC3, TUBBP5, SPTB, CAPN1, MYOZ1, RHOQ, DYRK1B, GDF11, EMD, MAPK11, C1QTNF9, MLC1, PDK4, CDK4, VAMP3, PGAM2, RAC3, ORAI1, RAC1, FHL1,
APPL1, CAMKK2, PIK3C3, SMPD4, CKMT2, PCNA, ATP2A2, CNBP, SREBF1, PPME1, DEPTOR, MYH7B, TNPO2, MB, MYOT, NEURL2, TUBBP1, SERPINE2, EEF2, HDAC5, FGF1, RIPOR2, ASF1A, SLC25A4, NES,
MBNL1, PFKM, MIR133B, ART5, KLHDC2, LBX1, IGFN1, STAU1, ADIPOR2, MSX1, KIF3C, HSD11B1, ATG13, SLC38A2, ESRRA, FGFR4, LEP, S100A1, MYH7, FGFRL1, EIF4G1, PARL, TEAD4, EIF2S1, HDAC9,
PLEK, VAMP2, CRYAB, FGF21, NFATC1, GSK3B, NGF, SGCB, CALCA, FOXO4, CKMT1A, IGFBP2, ANKRD2, GATA4, MARK3, NR3C1, FOS, CDK2, GFAP, CELF1, CTSS, CAMK2G, E2F4, CAMK2B, CALM3,
CALM2, CALM1, DHRS7C, ERBB3, SNX25, TCAP, SOX6, AGRN, NOTCH1, ITPR3, DACH2, CUL9, GYG1, AK1, PLA2G1B, SNU13, LMNA, VGLL2, FKBP1A, NEU2, HSPA4, ART1, CFAP45, CKB, CKMT1B,
CNN3, TRPC3, PGM5, MAPK8, PIK3C2A, FGFR1, CLASP2, ITPR1, MYL3, ANKRD23, HK1, GBP6, AKT3, TUBA1A, EIF3F, ATP5F1B, DLK1, PIK3C2B, CAPN6, SAP30L, SCD, IGFBP5, SOX15, KIF5B, PTPN11,
KLF15, ID1, SDC2, DNASE1L1, AR, MAP4K4, PNPLA2, BARX2, ATG12, CREB1, SUN1, ART3, PCNT, LAMB2, DDX60, GJD4, TNFRSF12A, ATG7, CDK5, YY1, AMPD1, CERS1, SMAD3, HOMER1, LEPR,
PTPN3, ADAM19, ARL8A, PRMT2, SNW1, SSBP1, CLMP, MFN2, ING2, CREBL2, PTPA, MUSTN1, GAA, ANKRD1, MNX1, CDC42, H3-3B, H3-3A, GAPDH, SORBS1, GRB2, TCF3, CTF1, TXLNB, THY1,
SIN3A, SOX8, VAMP1, NUP50P1, CLEC4F, PAPLN, SELENOW, FASN, PPP1R3C, CAPN10, PXN, NACA3P, SMAD2, PGAM1, JAK2, NUP50, TMEM119, MRTFB, DNM1L, MYBPC2, ANGPTL4, NRAP, S100B, H3-7, CFL2,
MBD3L2, BPGM, ALPG, SORBS2, SYNM, ALPL, EXOG, ALPP, APIP, EIF4E, MYC, SMURF1, AKT1S1, DLG2, LIPE, RHEB, CSRP3, DLL1, RUNX2, MAP2K3, FYN, ARF1, RBL2, MTMR12, BNIP3,
ZHX2, PLD3, H2AC11, PKM, BECN1, F2R, LPL, RAP1A, PKLR, NID1, SCN4A, HMGA1, NTAN1, RRAD, ACVR2A, ING3, ARHGAP10, KIRREL3, KPNA4, CTSL, SNTA1, MYOCD, MAP2K1, INPP5K, ASF1B,
SRSF5, AKIRIN2, CD34, JDP2, RANBP3, TRPC4, SPPL2C, MMP10, NACA, H4C9, H4C11, H4C2, H4C12, H4C1, H4C6, H4C4, H4C5, ELP1, H4C8, H4C3, H4C15, H4C14, H4C13, H4C16, SACS,
BMP4, EHD1, LYRM1, MICAL2, C16orf82, RAB40AL, TNNC2, PABPN1, DGAT1, CBL, FXR2, PTEN, EZH2, ADGRG1, SMN2, EIF2AK3, OGT, SELENON, FHL3, MET, ZNF77, GABARAPL1, MEGF6, ADPRH, ACTA1,
RBM38, HDAC4, CD9, CISH, CKLF, HDAC1, SVEP1, ADAMTSL2, SESN3, MLXIP, TF, RETN, CTTN, C1QTNF1, ULK1, EYA2, TRIM55, ELAVL1, PTPRD, BCHE, THRA, PTPN12, EGR1, SHH, SIN3B,
GAB1, NTN3, FHL2, TBCB, DUSP1, NEURL1, FABP3, TSC2, PUS1, GNE, TNFSF12, SPATA13, RCAN1, SDC4, TLL2, PRKD3, GYS1, IKBKB, F9, CLK3, RPS6KA6, LGALS4, PSMC6, AHNAK, KNG1,
EEF1A1P6, TNNI1, RB1, RNF20, UPF1, TRMU, CHAT, TMPO, PIK3C2G, COX6A2, RPS6KA1, TCF12, MYBPC3, ENO1, FOXC2, ZFHX4, PI3, IGF1R, DUX4L4, NUAK2, ANK3, TSHZ3, XIRP2, MBNL3, NRF1,
WNT3A, MSGN1, G6PD, MYO18B, PLA2G2A, ASPH, CLIC5, ID3, STXBP3, WNT7A, DGKA, PLN, SLC27A4, C8A, ATP10A, TP53, TTBK2, PPP1R3B, STX4, AMOTL2, ETF1, EEF1A2, OSTN, PLCL1, H2AC14,
H2AC7, H2AC12, H2AJ, ACVR2B, CXCL1, SMAD5, HRAS, MACROH2A2, CRHR2, TLR4, FKRP, H2AC17, H2AB2, H2AB1, H2AZ2, SOCS2, FABP4, RTN2, FURIN, MGAM, CTSD, PLEKHM3, H2AC8, H2AC4, HSPB3,
ADAMTS15, CCDC80, G6PC1, BHLHE40, EGR4, ATP1B2, CHST5, NONO, CCL2, M6PR, FOXK2, CAVIN1, SMYD1, DDIT4L, ACACA, MACROH2A1, RFXANK, TNC
